Gene set: GOBP_REGULATION_OF_OXIDOREDUCTASE_ACTIVITY
Species: Mus musculus
Database: MSigDB 2026.2.Mm, GO biological process
Description: regulation of oxidoreductase activity
Exact source: GO:0051341

Members (52):
- Lep (leptin)
- Cav3 (caveolin 3)
- Oxa1l (oxidase assembly 1-like)
- Gnai2 (G protein subunit alpha i2)
- Cnr1 (cannabinoid receptor 1)
- Rfk (riboflavin kinase)
- Sphk2 (sphingosine kinase 2)
- Gnai3 (G protein subunit alpha i3)
- Mt3 (metallothionein 3)
- Ccs (copper chaperone for superoxide dismutase)
- Sirt3 (sirtuin 3)
- Cav1 (caveolin 1, caveolae protein)
- Arg2 (arginase type II)
- Gch1 (GTP cyclohydrolase 1)
- Cyba (cytochrome b-245, alpha polypeptide)
- Nostrin (nitric oxide synthase trafficker)
- Alox5 (arachidonate 5-lipoxygenase)
- Nmt1 (N-myristoyltransferase 1)
- Atp7a (ATPase, copper transporting, alpha polypeptide)
- Ecsit (ECSIT signalling integrator)
- Gla (galactosidase, alpha)
- Ripk3 (receptor-interacting serine-threonine kinase 3)
- Fdx1 (ferredoxin 1)
- Nod1 (nucleotide-binding oligomerization domain containing 1)
- Lgals9 (lectin, galactose binding, soluble 9)
- Prdx5 (peroxiredoxin 5)
- Tnf (tumor necrosis factor)
- Ddah1 (dimethylarginine dimethylaminohydrolase 1)
- Szt2 (SZT2 subunit of KICSTOR complex)
- Hsp90aa1 (heat shock protein 90, alpha (cytosolic), class A member 1)
- Il13 (interleukin 13)
- Phb2 (prohibitin 2)
- Slc4a1 (solute carrier family 4 (anion exchanger), member 1)
- Nos3 (nitric oxide synthase 3, endothelial cell)
- Sco1 (SCO1 cytochrome c oxidase assembly protein)
- Coa8 (cytochrome c oxidase assembly factor 8)
- Park7 (Parkinson disease (autosomal recessive, early onset) 7)
- Sdhaf4 (succinate dehydrogenase complex assembly factor 4)
- Rgn (regucalcin)
- Esr1 (estrogen receptor 1 (alpha))
- Il1b (interleukin 1 beta)
- Taco1 (translational activator of mitochondrially encoded cytochrome c oxidase I)
- Kras (Kras proto-oncogene, GTPase)
- Ptk2b (PTK2 protein tyrosine kinase 2 beta)
- Lypla1 (lysophospholipase 1)
- Myo5a (myosin VA)
- Cnr2 (cannabinoid receptor 2)
- Gzma (granzyme A)
- Akt1 (Akt serine/threonine kinase 1)
- Gsk3b (glycogen synthase kinase 3 beta)
- Nosip (nitric oxide synthase interacting protein)
- Zdhhc21 (zinc finger, DHHC domain containing 21)
